Organism: Rattus norvegicus
Source: miEAA, GO Annotations indirect mature

microRNAs (1):
rno-miR-151-5p

microRNA set: positive regulation of inorganic anion transmembrane transport (GO:1903797)
